LINC00476
Homo sapiens, Enrichr library lncHUB lncRNA Co-Expression

Set type: genes whose expression correlates most with the named gene across public RNA-seq samples
Resource: https://amp.pharm.mssm.edu/lnchub/

Genes (100):
- XPA (XPA, DNA damage recognition and repair factor)
- ALKBH7 (alkB homolog 7, RNA demethylase)
- SMIM11 (small integral membrane protein 11)
- MRPL57 (mitochondrial ribosomal protein L57)
- CDADC1 (cytidine and dCMP deaminase domain containing 1)
- C10orf143 (chromosome 10 open reading frame 143)
- SS18L2 (SS18 like 2)
- DENND1A (DENN domain containing 1A)
- C9orf78 (chromosome 9 open reading frame 78)
- YPEL1 (yippee like 1)
- C11orf71 (chromosome 11 open reading frame 71)
- CDPF1 (cysteine rich DPF motif domain containing 1)
- NAA80 (N-alpha-acetyltransferase 80, NatH catalytic subunit)
- COQ4 (coenzyme Q4)
- ZNF346 (zinc finger protein 346)
- LAMTOR4 (late endosomal/lysosomal adaptor, MAPK and MTOR activator 4)
- FMC1 (formation of mitochondrial complex V assembly factor 1)
- MDP1 (magnesium dependent phosphatase 1)
- ZER1 (zyg-11 related cell cycle regulator)
- USP20 (ubiquitin specific peptidase 20)
- SDHAF1 (succinate dehydrogenase complex assembly factor 1)
- NMNAT1 (nicotinamide nucleotide adenylyltransferase 1)
- HEMK1 (HemK methyltransferase 1, mitochondrial release factors N(5)-glutamine)
- ANAPC2 (anaphase promoting complex subunit 2)
- ELP6 (elongator acetyltransferase complex subunit 6)
- EDF1 (endothelial differentiation related factor 1)
- LY6G5C (lymphocyte antigen 6 family member G5C)
- MTHFD2L (methylenetetrahydrofolate dehydrogenase (NADP+ dependent) 2 like)
- MTFR1L (mitochondrial fission regulator 1 like)
- LRSAM1 (leucine rich repeat and sterile alpha motif containing 1)
- ENDOG (endonuclease G)
- MRPL54 (mitochondrial ribosomal protein L54)
- RPL13A (ribosomal protein L13a)
- ERCC6L2 (ERCC excision repair 6 like 2)
- TZMP1 (transition zone microprotein 1)
- CDC26 (cell division cycle 26)
- ASMTL (acetylserotonin O-methyltransferase like)
- ILKAP (ILK associated serine/threonine phosphatase)
- TRMT10B (tRNA methyltransferase 10B)
- RPS9 (ribosomal protein S9)
- LRTOMT (leucine rich transmembrane and O-methyltransferase domain containing)
- SLC71A3P (solute carrier family 71 member 3, pseudogene)
- RPP25L (ribonuclease P/MRP subunit p25 like)
- ARIH2OS (ARIH2 opposite strand lncRNA)
- POMT1 (protein O-mannosyltransferase 1)
- ACSF3 (acyl-CoA synthetase family member 3)
- C9orf85 (chromosome 9 open reading frame 85)
- INTS10 (integrator complex subunit 10)
- UCK1 (uridine-cytidine kinase 1)
- ZBTB48 (zinc finger and BTB domain containing 48)
- ADPRM (ADP-ribose/CDP-alcohol diphosphatase, manganese dependent)
- SMIM11B
- ING5 (inhibitor of growth family member 5)
- PIN1 (peptidylprolyl cis/trans isomerase, NIMA-interacting 1)
- ELAC1 (elaC ribonuclease Z 1)
- PPP1R3E (protein phosphatase 1 regulatory subunit 3E)
- GPN2 (GPN-loop GTPase 2)
- CLDND2 (claudin domain containing 2)
- NICN1 (nicolin 1, tubulin polyglutamylase complex subunit)
- ARHGAP6 (Rho GTPase activating protein 6)
- MIGA2 (mitoguardin 2)
- SWI5 (SWI5 homologous recombination repair protein)
- SPIN2B (spindlin family member 2B)
- OGG1 (8-oxoguanine DNA glycosylase)
- RNASEH2C (ribonuclease H2 subunit C)
- MOB2 (MOB kinase activator 2)
- DNLZ (DNL-type zinc finger)
- TOMM20L (translocase of outer mitochondrial membrane 20 like)
- HELQ (helicase, POLQ like)
- SMDT1 (single-pass membrane protein with aspartate rich tail 1)
- MBLAC1 (metallo-beta-lactamase domain containing 1)
- TRMO (tRNA methyltransferase O)
- SPOUT1 (SPOUT domain containing methyltransferase 1)
- PHPT1 (phosphohistidine phosphatase 1)
- LYRM7 (LYR motif containing 7)
- PPP5D1P (PPP5 tetratricopeptide repeat domain containing 1, pseudogene)
- RNASEH2B (ribonuclease H2 subunit B)
- TTC32 (tetratricopeptide repeat domain 32)
- TMEM42 (transmembrane protein 42)
- SERINC4 (serine incorporator 4)
- DUSP28 (dual specificity phosphatase 28)
- THYN1 (thymocyte nuclear protein 1)
- PNPLA7 (patatin like domain 7, lysophospholipase)
- SMIM8 (small integral membrane protein 8)
- TMEM222 (transmembrane protein 222)
- RRP8 (ribosomal RNA processing 8)
- RFXAP (regulatory factor X associated protein)
- ANAPC15 (anaphase promoting complex subunit 15)
- STKLD1 (serine/threonine kinase like domain containing 1)
- DMAC1 (distal membrane arm assembly component 1)
- VPS51 (VPS51 subunit of GARP complex)
- UQCC5 (ubiquinol-cytochrome c reductase complex assembly factor 5)
- RPL35 (ribosomal protein L35)
- FAM228B (family with sequence similarity 228 member B)
- COMMD6 (COMM domain containing 6)
- NSMCE1 (NSE1 component of SMC5/6 complex)
- PIGH (phosphatidylinositol glycan anchor biosynthesis class H)
- UPF3A (UPF3A regulator of nonsense mediated mRNA decay)
- DCTN3 (dynactin subunit 3)
- YBEY (ybeY metalloendoribonuclease)
